ZBTB48 (zinc finger and BTB domain containing 48)
Homo sapiens, ChEA3 tissue library, lung

Content: genes co-expressed with the factor in samples of this tissue

Co-expressed genes (300):
YJU2B CXXC1 AKAP8L MIIP ELL RHOT2 LRCH4 ZBTB17 PANK4 UCKL1 RALGDS PHF1 CDK9 GPATCH3 ZGPAT CORO7 GTPBP1 ZFYVE27 PAXX ZNF335 SAFB AC093838.4 CHKB POLG TBC1D10A
DUSP2 CYTH1 RPS6KA1 STAT5A ARID5A E4F1 CRTC2 PNRC1 FBXO42 RBM14 SIPA1 FZR1 PTGER4 GRK2 TNFRSF1B SIRT7 RNF166 PNKP RNF31 PRPF38B SMAP2 PIM3 FHIP1B SELENOO TMEM259
CDK11A TRABD MED15 CNNM3 DENND1C RASSF5 CCDC22 SPSB3 NFKBIE TAFAZZIN DEF6 TRMT2A CSNK1G2 SYTL3 RELT BTG1 RASSF1 STK11IP RETREG3 CCDC61 USP21 USP36 INTS11 BORCS5 TMC6
ABHD17A GMIP SNAI3 PIK3IP1 PARP10 DUSP10 IRF7 DEDD2 RELB PIM1 TYK2 LPAR2 ANGPTL6 TUT1 NFKB1 ADAM8 KAT5 PRKCH OGFR ZNF394 JMJD7 FBXL6 MYO1G SPATA2L ZNF767P
ARHGEF1 TAP1 ULK3 FBXL14 ELMO2 GATA3 PCIF1 IRF1 CYTIP LCP1 TNIP2 RLF KLF6 GFI1 PRR7 IL2RG SLC7A5P1 HNRNPLL PRKD2 HENMT1 TRIM39 PGS1 ZNF775 RHBDF2 NDEL1
SRRM1 PDE4A ARHGAP4 FYN TP53I13 IL10RA MIB2 TGIF1 INPP5D JUNB MAP3K3 CD53 ARHGAP45 TMEM175 INPP4A NFKBID SLC75A1 NRF1 TFEB CLASRP ANKZF1 ZC3H12A ATG4B DGAT1 TRPC4AP
KCTD13 ADCK5 SSBP4 CHST7 TBX21 TOP3B DHRS13 BMAL1 ITGB2 NOC4L FAM53B NPRL2 RNF126 FBXO34 GALT AC125232.1 CD300A PIM2 H2AC25 PTK2B ABCA7 PPM1B INTS15 RIN3 BCL3
TRAPPC10 GABPB1 PITHD1 GBP2 FAM117A RHBDD2 TRIM26 ADGRE5 DMAP1 SNRNP70 MSL2 DUSP1 PHF20 DNAAF2 RSBN1 TCIRG1 ZNF410 HLA-B NDST2 CPNE1 ACAP1 PPOX SH2D2A METTL25B DCXR
NXF1 RAF1 ZNF296 NFKBIA SGSH ARHGAP9 ZNF653 ZXDC ZNF513 RASGRP1 HLA-A GBA2 GRK6 FBXL15 AUP1 NCR3 PIK3R5 BATF MRPL53P1 ORAI1 PREX1 RGS14 HCG4P7 TSPYL2 PLCL2
PNRC2 RNF123 PBX4 FRAT2 VCPKMT HEXD ARHGAP25 ZNF10 HLA-C APBB3 MPND UBC DDX24 TMCO6 ATG4D LTA IP6K1 STK17A H1-10 RP11-61L23.2 MAP3K8 MBD1 ACADVL GGA3 SRSF2
REEP4 SUN2 SKAP1 IL18RAP CNOT8 PLEKHF1 ZNF692 STK10 RUNX3 KLHDC3 CIAO1 ARRDC1 TOMM20P2 CLK1 PPP1R16B TRAF1 PUM1 RBM33 GARIN5A PPP3CC LSP1 MNMIP1 SELPLG NOD2 HDAC10
RP11-277P12.6 YY1AP1 TNFRSF14 IGHMBP2 RSRP1 PPM1M FASTK TANK BAK1 FPGS FGD3 FNBP4 MATK DPP7 SRSF7 RASAL3 SARAF TOE1 RP5-862P8.3 IL12RB2 NFKB2 TRAPPC14 WDR47 GDF9 MAP2K3
